# negative regulation of protein kinase B signaling

Organism: Homo sapiens
Source: miEAA, miRPathDB GO Biological process mature

microRNAs (12):
- hsa-miR-22-3p
- hsa-miR-32-5p
- hsa-miR-152-3p
- hsa-miR-133b
- hsa-miR-205-5p
- hsa-miR-126-3p
- hsa-miR-27a-5p
- hsa-miR-6826-5p
- hsa-miR-25-3p
- hsa-miR-141-3p
- hsa-miR-15a-5p
- hsa-miR-708-5p
